# peptidoglycan immune receptor activity

Organism: Xenopus tropicalis
Source: Gene Ontology annotations
Aspect: molecular function
Evidence codes: IBA biological aspect of ancestor

Combining with a peptidoglycan and transmitting the signal to initiate an innate immune response.

Genes annotated directly (3):
- pglyrp2 (peptidoglycan recognition protein 2): enables, IBA
- pglyrp1l (pglyrp1 protein like gene 1): enables, IBA
- pglyrp1 (peptidoglycan recognition protein 1): enables, IBA

Identifier: GO:0016019
Parent terms: is a pattern recognition receptor activity
